# tRNA (cytidine(32)-2'-O-ribose)-methyltransferase activity

Organism: Drosophila melanogaster
Source: Gene Ontology annotations
Aspect: molecular function
Evidence codes: IEA electronic annotation; IMP mutant phenotype

Catalysis of the reaction: cytidine(32) in tRNA + S-adenosyl-L-methionine = 2'-O-methylcytidine(32) in tRNA + S-adenosyl-L-homocysteine + H+.

Genes annotated directly (1):
- Trm7-32 (tRNA methyltransferase 7-32): enables, IMP PMID:31943105; IEA

Identifier: GO:0106339
Synonyms: tRNA (cytidine 32-2'-O)-methyltransferase activity; tRNA (cytidine(32)-2'-O)-methyltransferase activity
Parent terms: is a tRNA (cytidine) methyltransferase activity
